# histone H3K9 deacetylase activity, hydrolytic mechanism

Organism: Nakaseomyces glabratus CBS 138
Source: Gene Ontology annotations
Aspect: molecular function
Evidence codes: IEA electronic annotation

Catalysis of the reaction: histone H3 N6-acetyl-L-lysine (position 9) + H2O = histone H3 L-lysine (position 9) + acetate. This reaction represents the removal of an acetyl group from lysine at position 9 of the histone H3 protein.

Genes annotated directly (2):
- RPD3 (histone deacetylase RPD3): enables, IEA
- HST1 (HST1): enables, IEA

Identifier: GO:0032129
Synonyms: histone deacetylase activity (H3-K9 specific); histone H3-K9 deacetylase activity
Parent terms: is a histone H3K deacetylase activity; is a histone deacetylase activity, hydrolytic mechanism
